Disease: amyotrophic lateral sclerosis type 18
Species: Homo sapiens
Database: Alliance of Genome Resources disease annotations
Description: An amyotrophic lateral sclerosis that has material basis in mutation in the PFN1 gene on chromosome 17.
Identifier: DOID:0060209
Synonyms: ALS18; amyotrophic lateral sclerosis 18; PFN1-RELATED CONDITION
Parent terms: is a amyotrophic lateral sclerosis
Evidence codes: IAGP association of genotype and phenotype; IEA electronic annotation

Associated genes (2):
- PFN1 (profilin 1): implicated, IAGP
- PFN4 (profilin family member 4): implicated via orthology, IEA based on PFY1 (Sce)
